Organism: Homo sapiens
Source: Human Protein Atlas

Genes (91):
- IGHV3-7 (immunoglobulin heavy variable 3-7)
- IGHG3 (immunoglobulin heavy constant gamma 3 (G3m marker))
- IGLV2-8 (immunoglobulin lambda variable 2-8)
- IGHV1-69D (immunoglobulin heavy variable 1-69D)
- IGKV1D-39 (immunoglobulin kappa variable 1D-39)
- IGLJ3 (immunoglobulin lambda joining 3)
- IGHV4-61 (immunoglobulin heavy variable 4-61)
- IGHJ5 (immunoglobulin heavy joining 5)
- IGHV1-3 (immunoglobulin heavy variable 1-3)
- IGLV1-47 (immunoglobulin lambda variable 1-47)
- IGKJ4 (immunoglobulin kappa joining 4)
- IGKV1-33 (immunoglobulin kappa variable 1-33)
- IGHV1-18 (immunoglobulin heavy variable 1-18)
- IGHV1-2 (immunoglobulin heavy variable 1-2)
- IGLV2-14 (immunoglobulin lambda variable 2-14)
- IGHJ3 (immunoglobulin heavy joining 3)
- IGLV2-11 (immunoglobulin lambda variable 2-11)
- IGKJ2 (immunoglobulin kappa joining 2)
- IGLV1-51 (immunoglobulin lambda variable 1-51)
- IGHV4-59 (immunoglobulin heavy variable 4-59)
- IGKV2-24 (immunoglobulin kappa variable 2-24)
- IGHV1-69 (immunoglobulin heavy variable 1-69)
- IGHG1 (immunoglobulin heavy constant gamma 1 (G1m marker))
- IGLV3-1 (immunoglobulin lambda variable 3-1)
- JCHAIN (joining chain of multimeric IgA and IgM)
- IGHV3-23 (immunoglobulin heavy variable 3-23)
- IGKV3-11 (immunoglobulin kappa variable 3-11)
- IGHV3-33 (immunoglobulin heavy variable 3-33)
- IGHA1 (immunoglobulin heavy constant alpha 1)
- IGKV1-5 (immunoglobulin kappa variable 1-5)
- IGKV1-16 (immunoglobulin kappa variable 1-16)
- IGLC2 (immunoglobulin lambda constant 2)
- IGHG2 (immunoglobulin heavy constant gamma 2 (G2m marker))
- IGHV5-51 (immunoglobulin heavy variable 5-51)
- IGHV3-15 (immunoglobulin heavy variable 3-15)
- IGLJ2 (immunoglobulin lambda joining 2)
- IGHV6-1 (immunoglobulin heavy variable 6-1)
- IGKV1-6 (immunoglobulin kappa variable 1-6)
- TNFRSF13B (TNF receptor superfamily member 13B)
- IGKV1-39 (immunoglobulin kappa variable 1-39)
- IGHV4-4 (immunoglobulin heavy variable 4-4)
- IGKV1-9 (immunoglobulin kappa variable 1-9)
- IGKV1-12 (immunoglobulin kappa variable 1-12)
- IGHV3-43 (immunoglobulin heavy variable 3-43)
- IGKV1-17 (immunoglobulin kappa variable 1-17)
- IGKJ1 (immunoglobulin kappa joining 1)
- IGKC (immunoglobulin kappa constant)
- IGHV3-48 (immunoglobulin heavy variable 3-48)
- IGKV3-20 (immunoglobulin kappa variable 3-20)
- IGLV3-21 (immunoglobulin lambda variable 3-21)
- IGHV3-53 (immunoglobulin heavy variable 3-53)
- IGHJ2 (immunoglobulin heavy joining 2)
- IGHV4-34 (immunoglobulin heavy variable 4-34)
- IGKJ5 (immunoglobulin kappa joining 5)
- FCRL5 (Fc receptor like 5)
- IGHV3-64D (immunoglobulin heavy variable 3-64D)
- IGHV3-20 (immunoglobulin heavy variable 3-20)
- IGHV4-28 (immunoglobulin heavy variable 4-28)
- IGHV4-39 (immunoglobulin heavy variable 4-39)
- IGLJ1 (immunoglobulin lambda joining 1)
- IGLC1 (immunoglobulin lambda constant 1)
- IGHD (immunoglobulin heavy constant delta)
- IGHV3-11 (immunoglobulin heavy variable 3-11)
- MZB1 (marginal zone B and B1 cell specific protein)
- IGKV3-7 (immunoglobulin kappa variable 3-7 (non-functional))
- IGLV2-23 (immunoglobulin lambda variable 2-23)
- IGHV3-21 (immunoglobulin heavy variable 3-21)
- IGKJ3 (immunoglobulin kappa joining 3)
- IGLV1-44 (immunoglobulin lambda variable 1-44)
- IGLV3-19 (immunoglobulin lambda variable 3-19)
- IGHA2 (immunoglobulin heavy constant alpha 2 (A2m marker))
- IGKV2-30 (immunoglobulin kappa variable 2-30)
- IGKV2-28 (immunoglobulin kappa variable 2-28)
- IGKV1-27 (immunoglobulin kappa variable 1-27)
- IGHM (immunoglobulin heavy constant mu)
- POU2AF1 (POU class 2 homeobox associating factor 1)
- IGKV3-15 (immunoglobulin kappa variable 3-15)
- IGHV3-49 (immunoglobulin heavy variable 3-49)
- IGHV1-46 (immunoglobulin heavy variable 1-46)
- IGHV3-66 (immunoglobulin heavy variable 3-66)
- IGHV4-30-2 (immunoglobulin heavy variable 4-30-2)
- IGHJ6 (immunoglobulin heavy joining 6)
- IGLV6-57 (immunoglobulin lambda variable 6-57)
- IGHV2-5 (immunoglobulin heavy variable 2-5)
- IGHV3-30 (immunoglobulin heavy variable 3-30)
- IGLC3 (immunoglobulin lambda constant 3 (Kern-Oz+ marker))
- IGLV1-40 (immunoglobulin lambda variable 1-40)
- IGKV3D-20 (immunoglobulin kappa variable 3D-20)
- IGHG4 (immunoglobulin heavy constant gamma 4 (G4m marker))
- IGKV4-1 (immunoglobulin kappa variable 4-1)
- IGHJ4 (immunoglobulin heavy joining 4)

Gene class: Adipose subcutaneous - Plasma cells (cell type enriched in tissue)
